tRNA (guanine(10)-N2)-methyltransferase activity
Candida dubliniensis CD36, Gene Ontology annotations

Catalysis of the reaction: guanosine(10) in tRNA + S-adenosyl-L-methionine = H+ + N(2)-methylguanosine(10) in tRNA + S-adenosyl-L-homocysteine.

Identifier: GO:0160102
Synonyms: tRNA (guanine(10)-N(2))-methyltransferase activity; tRNA (guanosine(10)-N(2))-methyltransferase activity
Parent terms: is a N-methyltransferase activity; is a tRNA (guanine) methyltransferase activity
Aspect: molecular function
Evidence codes: IEA electronic annotation

Genes annotated directly (1):
- TRM1 (tRNA (guanine26-N2)-dimethyltransferase): enables, IEA
